# uridine phosphorylase activity

Organism: Macaca mulatta
Source: Gene Ontology annotations
Aspect: molecular function
Evidence codes: IBA biological aspect of ancestor; IEA electronic annotation

Catalysis of the reaction: uridine + phosphate = uracil + alpha-D-ribose 1-phosphate.

Genes annotated directly (2):
- UPP2 (uridine phosphorylase 2): enables, IBA; IEA
- UPP1 (uridine phosphorylase 1): enables, IEA; IBA

Identifier: GO:0004850
Parent terms: is a pyrimidine-nucleoside phosphorylase activity
